Gene list: actin filament depolymerization (GO:0030042)
Species: Caenorhabditis elegans
Database: WormEnrichr library GO Biological Process AutoRIF
Set type: genes linked to the term through PubMed papers that mention both

Genes (16):
- ced-1 (Cell death abnormality protein 1)
- aip-1 (AN1-type domain-containing protein)
- unc-60 (Actin-depolymerizing factor 2)
- unc-87 (Protein unc-87)
- ced-6 (Cell death protein 6)
- wdr-46 (WD repeat-containing protein 46)
- hip-1 (STI1 domain-containing protein)
- dyn-1 (Dynamin)
- dbn-1 (DreBriN 1/DreBriN-like (where Drebrin is from Developmentally REgulated BRaIN protein) family homolog)
- ger-1 (GDP-L-fucose synthase)
- atn-1 (Alpha-actinin, sarcomeric)
- epn-1 (ENTH domain-containing protein)
- alfa-1 (ALS/FTD Associated gene homolog)
- chc-1 (putative clathrin heavy chain 1)
- mlc-4 (Myosin regulatory light chain)
- unc-78 (Actin-interacting protein 1)
